Pneumococcal Pneumonia
Homo sapiens, Rat Genome Database disease ontology annotations

A febrile disease caused by STREPTOCOCCUS PNEUMONIAE.

Identifier: DOID:9002106
Synonyms: Pneumococcal Pneumonias
Parent terms: is a bacterial pneumonia; is a Pneumococcal Infections
Evidence codes: EXP inferred from experiment; IAGP association of genotype and phenotype; IEP expression pattern; ISO sequence orthology

Genes annotated directly (36):
- CRHR1 (corticotropin releasing hormone receptor 1): ISO PMID:21774994
- CXCL1 (C-X-C motif chemokine ligand 1): ISO PMID:20958976
- IL15 (interleukin 15): ISO PMID:17611121
- NOS2 (nitric oxide synthase 2): ISO PMID:17056580
- LEP (leptin): ISO PMID:17822444
- CXCL8 (C-X-C motif chemokine ligand 8): EXP from CTD PMID:24894820
- PTEN (phosphatase and tensin homolog): ameliorates, ISO PMID:20505137
- DEFB4A (defensin beta 4A): EXP from CTD PMID:24894820
- SIRT1 (sirtuin 1): EXP from CTD PMID:24894820
- MASP2 (MBL associated serine protease 2): EXP from CTD PMID:12904520
- STING1 (stimulator of interferon response cGAMP interactor 1): ISO PMID:29263110
- IL17A (interleukin 17A): ISO PMID:19995896
- CXCL9 (C-X-C motif chemokine ligand 9): ISO PMID:20381636
- IL6 (interleukin 6): ISO PMID:20643849
- TNF (tumor necrosis factor): ISO PMID:17348295; ISO PMID:9032201
- HP (haptoglobin): IEP PMID:19396720
- LEPR (leptin receptor): ISO PMID:21148797
- CHI3L1 (chitinase 3 like 1): IEP PMID:10515841
- IL15RA (interleukin 15 receptor subunit alpha): ISO PMID:17611121
- IL18 (interleukin 18): ISO PMID:15770015
- C3 (complement C3): IEP PMID:20405; ISO PMID:15972516 | disease progression, ISO PMID:17956621
- AICDA (activation induced cytidine deaminase): ISO PMID:26456931
- TLR2 (toll like receptor 2): ISO PMID:19956717
- C5 (complement C5): severity, ISO PMID:7814608
- BTK (Bruton tyrosine kinase): ameliorates, ISO PMID:30646846
- SFTPD (surfactant protein D): severity, ISO PMID:16255775
- CRP (C-reactive protein): disease progression, IEP PMID:21281676
- CCL5 (C-C motif chemokine ligand 5): susceptibility, ISO PMID:16455992
- HMOX1 (heme oxygenase 1): ISO PMID:17348295
- MBL2 (mannose binding lectin 2): IAGP PMID:12047967
- MAPK3 (mitogen-activated protein kinase 3): EXP from CTD PMID:24894820
- CD14 (CD14 molecule): ISO PMID:17185649
- TREM1 (triggering receptor expressed on myeloid cells 1): ISO PMID:24752755 | ameliorates, ISO PMID:19596984
- ALOX5 (arachidonate 5-lipoxygenase): ISO PMID:20231413
- MAPK1 (mitogen-activated protein kinase 1): EXP from CTD PMID:24894820
- CRHR2 (corticotropin releasing hormone receptor 2): ISO PMID:21774994

Shown not to apply (1):
- MBL2 : no association, IAGP PMID:18641104
